Organism: Drosophila melanogaster
Source: Gene Ontology annotations
Aspect: molecular function
Evidence codes: IEA electronic annotation

Genes annotated directly: enables, IEA (17):
CG12398, CG12539, CG45065, CG6142, CG7140, CG9503, CG9512, CG9514, CG9518, CG9519, CG9521, CG9522, Eo, fiz, Gld, ninaG, Zw

Further genes annotated to more specific terms (115):
- CG9265 (uncharacterized protein)
- Sodh1 (Sorbitol dehydrogenase 1)
- Sodh2 (Sorbitol dehydrogenase 2)
- Menl-1 (Malic enzyme like-1)
- CG7724 (uncharacterized protein)
- CG17121 (uncharacterized protein)
- CG10638 (uncharacterized protein)
- CG9331 (uncharacterized protein)
- CG2767 (uncharacterized protein)
- CG3597 (uncharacterized protein)
- CG15093 (uncharacterized protein)
- CG13334 (uncharacterized protein)
- CG31937 (uncharacterized protein)
- CG30491 (uncharacterized protein)
- Sptr (Sepiapterin reductase)
- CG4842 (uncharacterized protein)
- CG3699 (uncharacterized protein)
- Ldh (Lactate dehydrogenase)
- CG31546 (uncharacterized protein)
- Gpdh1 (Glycerol-3-phosphate dehydrogenase 1)
- CG3483 (uncharacterized protein)
- CG31674 (uncharacterized protein)
- firl (firelighter)
- Fbp2 (Fat body protein 2)
- Hao (Hydroxyacid oxidase)
- CG13280 (uncharacterized protein)
- Gpdh2 (Glycerol-3-phosphate dehydrogenase 2)
- FASN3 (Fatty acid synthase 3)
- spidey (spidey)
- CG31673 (uncharacterized protein)
- Had1 (beta Hydroxy acid dehydrogenase 1)
- Had2 (beta Hydroxy acid dehydrogenase 2)
- CG12171 (uncharacterized protein)
- CG7322 (uncharacterized protein)
- CG13284 (uncharacterized protein)
- Antdh (Antennal dehydrogenase)
- CG32026 (uncharacterized protein)
- CG9360 (uncharacterized protein)
- CG10863 (uncharacterized protein)
- CG15629 (uncharacterized protein)
- CG31810 (uncharacterized protein)
- CG8757 (uncharacterized protein)
- CG18814 (uncharacterized protein)
- CG3603 (uncharacterized protein)
- CG12766 (uncharacterized protein)
- Idh (Isocitrate dehydrogenase)
- CG3842 (uncharacterized protein)
- Mdh1 (Malate dehydrogenase 1)
- CG31548 (uncharacterized protein)
- Akr1B (Aldo-keto reductase 1B)
- CG7675 (uncharacterized protein)
- naz (nazgul)
- ras (raspberry)
- CG6012 (uncharacterized protein)
- Menl-2 (Malic enzyme like-2)
- Gpo1 (Glycerophosphate oxidase 1)
- CG10962 (uncharacterized protein)
- D2hgdh (D-2-hydroxyglutaric acid dehydrogenase)
- Gpdh3 (Glycerol-3-phosphate dehydrogenase 3)
- CG31809 (uncharacterized protein)
- CG9150 (uncharacterized protein)
- CG3301 (uncharacterized protein)
- FASN1 (Fatty acid synthase 1)
- Hk (Hyperkinetic)
- sni (sniffer)
- FASN2 (Fatty acid synthase 2)
- CG12116 (uncharacterized protein)
- Gpo3 (Glycerophosphate oxidase 3)
- sro (shroud)
- CG40486 (uncharacterized protein)
- sgl (sugarless)
- Men-b (Malic enzyme b)
- Tdh (L-threonine dehydrogenase)
- Gpo2 (Glycerophosphate oxidase 2)
- Kdsr (3-ketodihydrosphingosine reductase)
- CG31549 (uncharacterized protein)
- Gmer (GDP-4-keto-6-deoxy-D-mannose 3,5-epimerase/4-reductase)
- CG6287 (uncharacterized protein)
- CtBP (C-terminal Binding Protein)
- Idh3a (Isocitrate dehydrogenase 3a)
- Rdh1 (Retinol dehydrogenase 1)
- L2HGDH (L-2-hydroxyglutarate dehydrogenase)
- scu (scully)
- Drat (Death resistor Adh domain containing target)
- CG2070 (uncharacterized protein)
- CG1236 (uncharacterized protein)
- CG7601 (uncharacterized protein)
- CG9436 (uncharacterized protein)
- CG30495 (uncharacterized protein)
- CG4836 (uncharacterized protein)
- Dhrs4 (Dehydrogenase/reductase 4)
- CG7848 (uncharacterized protein)
- CG8888 (uncharacterized protein)
- CG3609 (uncharacterized protein)
- CG6083 (uncharacterized protein)
- CG2065 (uncharacterized protein)
- Fdh (Formaldehyde dehydrogenase)
- Pgd (Phosphogluconate dehydrogenase)
- Hmgcr (HMG Coenzyme A reductase)
- Ldsdh1 (Lipid droplet subset dehydrogenase 1)
- CG40485 (uncharacterized protein)
- CG3397 (uncharacterized protein)
- CG10748 (uncharacterized protein)
- Mfe2 (peroxisomal Multifunctional enzyme type 2)
- Pdh (Photoreceptor dehydrogenase)
- Mdh2 (Malate dehydrogenase 2)
- CG10749 (uncharacterized protein)
- Adh (Alcohol dehydrogenase)
- Men (Malic enzyme)
- CG12224 (uncharacterized protein)
- CG13833 (uncharacterized protein)
- Mtpalpha (Mitochondrial trifunctional protein alpha subunit)
- rdhB (retinol dehydrogenase B)
- T3dh (Type III alcohol dehydrogenase)
- CG18547 (uncharacterized protein)

GO term: oxidoreductase activity, acting on CH-OH group of donors
Catalysis of an oxidation-reduction (redox) reaction in which a CH-OH group act as a hydrogen or electron donor and reduces a hydrogen or electron acceptor.
Identifier: GO:0016614
Parent terms: is a oxidoreductase activity
Child terms with annotated genes: glucose dehydrogenase activity (4); lactate dehydrogenase activity (2); choline dehydrogenase activity (1); malate dehydrogenase activity (9); oxidoreductase activity, acting on the CH-OH group of donors, NAD or NADP as acceptor (110); oxidoreductase activity, acting on the CH-OH group of donors, oxygen as acceptor (2); oxidoreductase activity, acting on the CH-OH group of donors, quinone or similar compound as acceptor (5); hexitol dehydrogenase activity (1); (S)-2-hydroxyglutarate dehydrogenase activity (2); D-sorbitol dehydrogenase (acceptor) activity (2); hydroxyacid-oxoacid transhydrogenase activity (1); (R)-2-hydroxyglutarate dehydrogenase activity (1)
